mitochondrial complex III deficiency nuclear type 6
Caenorhabditis elegans, Alliance of Genome Resources disease annotations

A mitochondrial complex III deficiency characterized by onset in early childhood of episodic acute lactic acidosis, ketoacidosis, and insulin-responsive hyperglycemia, usually associated with infection and that has material basis in homozygous mutation in the CYC1 gene on chromosome 8q24.

Identifier: DOID:0080115
Synonyms: CYC1-RELATED CONDITION; MC3DN6
Parent terms: is a mitochondrial complex III deficiency
Evidence codes: IEA electronic annotation

Associated genes (1):
- cyc-1 (Cytochrome c domain-containing protein): implicated via orthology, IEA based on CYC1 (Hsa)
